septin ring organization (GO:0031106)
Danio rerio, FishEnrichr library GO Biological Process 2018

Set type: genes annotated to a Gene Ontology biological process

Genes (32):
anln, LOC100005038, LOC100331508, rtkn2, rtknb, sept2, septin10, septin12, septin15, septin3, septin4a, septin5a, septin5b, septin6, septin7a, septin7b, septin8a, septin8b, septin9a, septin9b, si:ch211-282j17, si:ch211-285c6, si:ch73-170d6, si:dkey-187j14, si:dkey-201l21,
si:dkey-40c11, zgc:162239, zgc:171695, zgc:172065, zgc:172075, zgc:195077, zgc:63587
